skap2
Homo sapiens, Harmonizome dataset GeneRIF Biological Term Annotations

src kinase associated phosphoprotein 2. The protein encoded by this gene shares homology with Src kinase-associated phosphoprotein 1, and is a substrate of Src family kinases. It is an adaptor protein that is thought to play an essential role in the Src signaling pathway, and in regulating proper activation of the immune system. This protein contains an amino terminal coiled-coil domain for self-dimerization, a plecskstrin homology (PH) domain required for interactions with lipids at the membrane, and a Src homology (SH3) domain at the carboxy terminus. Some reports indicate that this protein inhibits actin polymerization through interactions with actin assembly factors, and might negatively regulate the invasiveness of tumors by modulating actin assembly. Alternative splicing results in multiple transcript variants encoding different isoforms. [provided by RefSeq, Jan 2015] (NCBI Entrez Gene Database, 8935)

Set type: biological term
Association: gene-biological term associations from literature-supported statements describing functions of genes
Measurement: association by literature curation

Genes (3):
- CTTN (cortactin)
- SKAP2 (src kinase associated phosphoprotein 2)
- WASF2 (WASP family member 2)
